Disease: cortical dysplasia-focal epilepsy syndrome
Species: Xenopus tropicalis
Database: Alliance of Genome Resources disease annotations
Description: A brain disease that is characterized by cortical dysplasia, focal epilepsy, macrocephaly, and diminished deep-tendon reflexes that has material basis in autosomal recessive inheritance of homozygous or compound heterozygous mutation in the contactin associated protein like 2 (CNTNAP2) gene on chromosome 7q35-q36.
Identifier: DOID:0090130
Synonyms: CDFES; CDFE syndrome; PITT-HOPKINS-LIKE SYNDROME 1
Parent terms: is a autosomal recessive disease; is a Pitt-Hopkins syndrome
Evidence codes: IEA electronic annotation

Associated genes (1):
- cntnap2 (contactin associated protein 2): implicated via orthology, IEA based on CNTNAP2 (Hsa), Cntnap2 (Mmu)
